Organism: Mus musculus
Source: miEAA, miRTarBase mature

microRNAs (3):
mmu-miR-124-5p, mmu-miR-24-3p, mmu-miR-470-5p

microRNA set: Pou5f1
